Transcription factor: MAX (MYC associated transcriptional regulator X) (part 5 of 5)
Species: Homo sapiens
Database: TFLink, small- and large-scale evidence

Targets, continued:
FRMPD3, NXF1, NRXN3, ST3GAL1, HEATR1, NUDT13, GARRE1, FPR3, TFDP3, NEUROG1, ZNF445, SIGLEC7, RPL26, HAUS6, PLD3, MORC4, MYH10, ZYG11A, SPRR1B, ERCC8, PTGER4, PFAS, PGRMC1, NDUFAF6, ZDHHC11,
NOTCH1, ISX, MT-ND1, MED14, KDSR, HELT, MINPP1, ATOSB, CWF19L1, PIGN, SBK3, IKZF3, FABP5, LAMA1, QRFP, ADCY8, EDN1, HPGD, FBXO24, KCNQ1, AFMID, RNASEH1, COL10A1, VANGL1, EXOSC1,
DCAF4, ALDH3A2, ZNF691, OXSR1, IFT74, SSPOP, CENPS-CORT, TOMM40L, NDUFA13, PGD, COL4A6, PTPRG, RPS6KA3, TPM2, NWD1, RPL7L1, CDCA4, CD9, P2RX5, TSPAN14, EIF2AK4, SENP1, RINT1, TRABD2A, MED7,
BHLHA9, TOM1L1, SOCS2, RNPC3, TRDMT1, VPS37D, GUCY1A2, TMEM255B, SLCO1A2, PDE8B, HSD17B6, GOLGA8A, HGSNAT, ALG1L2, ART5, RAD51AP1, CABCOCO1, LYPLAL1, MMP23B, PEDS1, IRS4, SGO1, SPG21, FLYWCH2, FGG,
MAN1B1, IQCF2, GPBAR1, CALML6, RPS7, SLC60A1, SP140, TTC24, ITGA9, CA5B, HEXD, ATP6AP2, ERICH3, UBE2L6, ITPA, KCNK6, SEC14L4, RAB28, TAS1R3, SPSB3, RBM22, VIM, VPS25, KEL, AMPD3,
WDFY4, RANBP17, MAS1, CCNT1, PIK3R6, STARD13, TMEM253, VN1R2, TMEM92, AFAP1L1, HAPSTR1, PPP1R27, ATP10D, SPAG5, ITGA5, THAP9, TULP2, B4GALT5, AATF, ZNF136, GPAA1, MED19, PPCDC, FAM133A, SPIDR,
GOLPH3, SYT8, SLF2, SLC25A21, ARV1, CCT8, AFG1L, ARL8A, SLC25A41, RAB43, CLTCL1, ANXA9, HIKESHI, RAB11B, MOB3C, USP37, IZUMO2, GRM2, SAXO5, FGF6, ZNF485, RNF181, FN3K, C6orf118, DRD5,
SLITRK2, YWHAG, BIRC8, EMP2, PBX1, C2orf76, AASDHPPT, CCDC62, NLN, ODR4, XPO4, FASTKD1, PAN2, LYPLA1, GH1, CDHR1, PDZRN3, CARD8, ZFYVE26, RBPJ, ARPC2, P2RY10, CDK5RAP1, API5, CYP27B1,
STARD4, MRPL17, OSBP2, PLSCR1, BMP2, PLA2G2D, KCTD8, LDHC, PXDC1, TPP1, IGHV7-81, TMEM203, TBCD, ABRAXAS1, ATP6V1G2, TMEM25, FOXC1, SMC1B, PPP1R11, MYLK3, ATP11B, MTUS2, ORAI2, ARL16, CLVS1,
ARID4B, C7orf33, ALPL, TIGD5, MRPL13, IL13RA1, IKZF1, SLC35C1, RPUSD3, SLC10A4, YIPF2, KHSRP, ACSS1, FCER1G, TAS2R1, DCUN1D3, HHATL, WDCP, PPRC1, HSD17B10, FBXL9P, STX2, MALSU1, GRIP1, ANO1,
KYAT3, ARF4, UBE2M, PPP1R3B, CHEK2, ITGB4, CLDN22, NECAP2, SMS, KRTCAP3, NPPB, SZRD1, CBLL1, PIM3, RUSF1, GCLM, DNM1L, IGHMBP2, GCKR, KIF1A, SLC24A4, PANK1, DOCK2, SYNGR3, PGGHG,
SYNE4, CARS2, GJB2, CLDN9, HS3ST4, PRMT9, FLT4, NFE2L3, MYO5A, MLLT10, FAM120A2P, VPS13B, PLAAT3, ZNF488, LRTM1, CACNA2D2, AMBRA1, SLC25A15, SS18, ABHD17A, TM2D2, GNRH2, NPY, TIPARP, CPLX1,
DMBX1, CTNNA1, SWSAP1, KIF5A, SAMM50, HAUS3, MAK, HTR5A, THAP11, GPD1L, LCA5L, TIGD7, PTGES2, PUF60, NFKBIE, FCER2, MARCHF3, ZNF268, SDHA, SUOX, ZBTB46, TUBA3C, TFPI, NCR3, WASHC5,
ODF1, RABGEF1, FAM76A, IDE, RIC1, SPATA31A6, AP3M2, C9, NSMCE2, MAPK3, GPR141, SEC22C, APAF1, STX16, SPECC1, FIBCD1, PNMA8A, RCOR3, LYST, B4GALT6, TGFBI, RUFY1, MATCAP1, ZC3H8, MX1,
PRDM11, TASP1, GGH, FLI1, ARHGEF7, CFAP276, MIGA1, IFITM5, MED13L, CCDC93, DYDC2, BCCIP, MIS18A, CLEC12B, FABP6, ADAMTS18, EHD3, ABHD10, MGLL, PIK3C2A, SEC14L6, KCNJ5-AS1, CYP11A1, CUL4A, POGZ,
OXLD1, SERF2, FNDC11, SRSF9, EXOC6, BCORL1, GJC2, GPATCH3, DNAH2, SLC15A4, KRT18, CHD2, NOVA2, TEK, PRKAA2, MRS2, LIMA1, ATP6V1B1, NIPAL3, KDM3A, BEX1, CYGB, CCS, PLEKHG6, TTC6,
BLTP3A, ANKRD24, CGA, CSF3R, CHTF18, SZT2, UNC45A, ADGRL3, THNSL2, BBS9, ATP2B3, DISP1, PNRC1, ZNF185, OPCML, LAMB4, COPS7B, MRPS28, PSD4, COA6, CGB3, ESS2, AGXT2, UAP1, MAP1LC3C,
RIPOR1, CENPW, RASSF8, CD209, TOP6BL, PITRM1, PRRT4, KDM5C, JADE2, TAP1, IFI35, IGLV10-54, MBTD1, TEX38, FIG4, LCORL, RHOJ, PPP4C, IHH, LRRD1, PSMB6, NIT1, CCDC179, IGLV3-12, GNB2,
OTOF, AGTR2, KCNK7, RUBCN, RP1, SLC16A7, RALB, FAM149A, DNAJC24, SMOX, C1orf210, PTX4, NUP133, COX17, DNAJC28, TRIM35, TMIGD1, SDC2, NABP1, VPS53, INTS13, MPDU1, PCGF3, KCTD19, FAM86B2,
VGF, BCAN, ZNF284, TRABD2B, LRATD1, SNRPC, HBM, MYLK, ECSIT, STRADA, KLF6, SIMC1, HBS1L, SSTR1, FHIP1A, TMED5, RPL36A, OIP5, MYT1, GOLGA3, TMEM50A, SF3B5, NAPSA, F5, MEIS3,
COBLL1, PRKAR2B, INPP1, BACH2, RIOX2, WT1, CCL17, ERBIN, TVP23B, PPM1A, DBR1, SGCD, HINT1, DEFB135, MRPS12, NHLH2, GNAI1, FBXO7, ALDH6A1, ITIH1, GOLM2, MAGI1, PHC2, CELSR2, YTHDF1,
NDST3, KRABD2, NUDT12, VAMP1, POLR1D, TCN2, ANKRD33, PSMF1, CACNG2, COPG2, SPIN2A, PCDH1, ABCG1, CPLX2, H2AP, SIX1, LARP1, SLC7A1, TNPO2, DPP3, EPM2AIP1, PTOV1, LUC7L2, KDM1A, C8orf74,
PSMC2, CHST10, NLRP5, WBP4, PGAM2, IFT57, DISP2, CBX1, PLCD3, CPNE9, PIGR, APOBEC3D, SHLD1, TRIM24, HAPLN2, FICD, GOSR2, PSG9, SCN3A, SRSF6, SPSB1, ZNHIT3, LRRC32, ATXN7, NIPSNAP3A,
CLDND1, RAPGEFL1, CYP2J2, SLC38A9, KLF13, COQ10A, R3HDM4, CSNK1G1, CHRNA6, CEACAM5, TRAV23DV6, DDX3X, CD46, CCDC85C, SF3B1, PDCL, DNAAF2, BID, GABRA5, TSC1, CSTF2, LHX2, HSPB7, NFKBIB, BASP1,
ST3GAL5, ZFP91-CNTF, FUT2, COMMD8, RAI2, THOP1, NMBR, FCRLA, CCN4, INTS14, RABGAP1L, UBA1, LEMD3, PDHA2, TEX11, PYCR3, PRR27, ZEB2, TUBA1B, ELANE, SLC43A2, PRPS1, IL2RB, SLC16A12, TGFBRAP1,
KLHDC9, MAEA, GABRB2, IGLV11-55, BBS2, FAR2, WIPI1, LAMTOR2, SNF8, DAZAP2, DZANK1, POLR2I, ZNF577, MRPS25, CCL3, SYPL2, PRX, GPNMB, APLF, CACNA2D1, FKBP15, TMEM147, TNFRSF13B, PDZRN4, LRRN1,
LRRC73, CYTL1, CERS2, LIG1, ZC2HC1C, NCAM1, GOLGA7B, DLG5, VSTM4, RAB1B, RHOBTB1, SLC5A6, LIN28A, GLIS3, AQR, DMKN, EPHB6, CUL3, CACNA1A, FAM120AOS, OR2AT4, AXIN1, TRIM36, ZNF181, HDGF,
PGAP1, SPSB2, UFSP1, MAMDC2, APOB, SINHCAF, ANGPT4, ATP8B3, SEPTIN9, PLBD2, FBLL1, LBHD2, RHBG, PPIL2, EIF2A, STPG4, TOMM5, CROCC, MOGAT3, ADIPOQ, PHF2, HSD11B1L, SURF4, STK32A, ZNF552,
SEL1L2, ALG9, WFDC1, PODXL, LIN37, CDKL2, NTN1, CRYBA2, ITK, NFS1, MAN1A2, MYL10, H1-6, TSACC, METTL15, CACYBP, IZUMO1R, MBNL1, SIPA1, TOP1MT, FNTA, OBSL1, MTF1, ESCO2, FECH,
TRIQK, OTUB1, TMEM222, CGN, SSBP4, SDHB, HORMAD1, TRAV40, ZFP62, ZNF768, UBR4, LDHB, RGS11, CELA3B, FAM25C, YWHAE, SDR42E1, DNAJC2, MCM5, EPS8L1, IL13RA2, OXNAD1, FAM20C, TRIP10, SCRN3,
ACSM4, TXNL4B, COL14A1, SLC22A31, ELOF1, KCNAB2, USP47, USO1, CNNM1, LEFTY1, NTSR2, CIDEA, SUZ12, C15orf40, YBX3, REG4, TMEM158, AMMECR1L, PPP2R2D, PACS2, PPP1R16A, DKK1, KLLN, RTEL1-TNFRSF6B, INSIG2,
TRPM1, NPY5R, TAF5, SPINK9, DMPK, ZFR, TRAF3IP2, TIPIN, SBDS, PPP1R14C, FAAH, NOL8, MTRF1L, SCTR, CCDC43, CHRNA3, MRO, TMEM63B, LEPROTL1, OSBPL11, JPH4, COL4A4, SEMA4B, QTRT1, SULT2B1,
SRPK2, GABRA2, ZKSCAN4, PLAUR, TRMT9B, NLRP1, MAN1A1, CAPN13, RRP9, KCNT1, PLOD3, DNAJA4, UBE3A, ACOT13, GREM1, SBK2, SIRT6, TNFRSF18, KIFAP3, RPS20, CALHM3, LCE3A, TTC9C, TRIM52, GARNL3,
SNX24, AQP10, NCK2, TCEAL9, MRPS17, B3GALNT2, RIMBP2, PCDHA3, IST1, C3orf80, PPIC, MRPL21, KRT8, PALMD, SETD4, KCNE5, KCNT2, RAB5IF, CALHM6, MZT1, ASCC2, SEC23IP, NOP9, MED24, INHA,
SRI, FAM124B, CNTNAP5, GRM7, CDH5, PHKG2, SORCS3, ORC5, PDE3B, TSEN54, CD2AP, PEAR1, FEZ2, SEMA6B, SKA3, STRN3, ZNF678, SLC17A3, NFU1, MEF2B, GSK3A, SNX10, DNM1, OSBPL3, RSBN1,
TRAV20, NHLRC4, PER3, POU2F2, PCCA, PSTPIP2, TLX3, NAAA, MDFIC, H2BC21, PIEZO2, CPA2, RIPK3, KCNJ12, BTG2, RARS2, AIDA, ZNF697, TEC, TM9SF4, CAPZA2, COMMD2, KCNC3, UGCG, RBX1,
CASP3, DYNLT1, RAB13, RPUSD1, SNRPA, RAD23A, DNAH3, BYSL, PLK2, HS3ST5, KDM4B, PRMT8, FITM1, SIM2, MVK, CASP2, ZNF692, NLRP2, CD2BP2, RND3, ODF2, B3GALT4, RPP21, TIGD4, PPP1R13L,
DNAJB2, TRUB2, GLUL, PTX3, YTHDC1, ASTE1, RIMS2, UBXN2A, FANCB, SUSD6, WNT2, STARD3, NCKAP1, APBB1, SEMA4F, SFRP1, TCL1B, AR, PERCC1, LRRC26, HRC, SLCO3A1, STX5, POLE4, RNF145,
STX11, CCDC9B, ZNF688, PAQR5, HAPLN4, DIS3L2, IPPK, BOC, MED12L, AP2B1, RPGR, TNNI1, TM6SF2, DTL, GET1, MOSPD3, TNNC2, MTLN, TAF9B, NOVA1, CEP43, TREX1, SRSF3, BEX4, LNX2,
NOXA1, NPW, IGKV1-27, HCRTR1, CALML5, PLXNA4, TMEM105, RASD1, ZNF43, PAX8, PCDH9, FCN1, PIERCE1, NDUFB8, RNF146, SLK, PTPRJ, UTP3, EXD2, CXCL3, ESR1, LITAF, UBE2Z, DOK1, RPRD2,
AP4E1, B3GAT3, DCLK2, XG, PSMD11, RPUSD2, CLIC5, FYN, HJV, HAPLN1, MRFAP1, TBX10, NXPE2, KCNE2, ZNF2, GMNC, SNRNP200, NAV2, ORC6, ZNF774, NLRP12, SPATS2L, LSM11, VWA5B1, HEBP1,
RSAD2, BLNK, SAR1B, GPR108, WDR36, CCDC127, RPS27, APBB2, NOX3, POLL, TMEM71, SPATA13, PDE6D, PFKFB3, C1QTNF8, NCOA6, C14orf180, MEF2C, PTPMT1, GMEB1, ESYT3, NNT, NELFE, PSMD1, TRIM5,
PIK3IP1, ZNF222, MTG2, MAP3K2, DUOXA2, CDC34, PRSS8, DHX40, ANKRD17, MCHR2, WNT7A, KLHL42, EFEMP2, ANXA2R, CCDC66, DBT, SLC26A10P, OSM, KLHL13, RGS6, CIAO2A, FNBP1, PLOD2, BMF, SCGB3A1,
FCHO2, BAMBI, SPZ1, TRPC6, AP2A1, MPV17L2, PEX11A, AHCY, INPP5F, RPS3, UNK, IKZF2, SIX6, SPOCD1, OR2F2, P3H4, NRSN1, JRKL, KIF5C, GRWD1, SMN1, NDUFV3, USP41P, PRMT1, H1-3,
HCAR1, WDR64, ZMYND11, LY6G6D, SUPT6H, DNASE1L3, ADIRF, GSX2, KANSL3, TAF8, CIDEB, DPYD, ZC3H12A, ADGRB1, BRD7, CHD1L, SLC44A1, BAHCC1, CCL16, ALMS1, DCDC2C, DNAJA1, SPIN3, RAB6A, PRR34,
ARHGAP8, NTNG2, TERF2IP, ADRM1, ROCK1, TSLIG3A, DLX1, SYNJ2BP-COX16, PDLIM3, SMPD3, PASD1, SMPD2, LMBRD1, SPCS1, SLC6A13, CKLF-CMTM1, ENO2, DPCD, ZNF273, HS3ST2, RNASET2, KREMEN2, SNRNP25, UBE2N, MYH7B,
GNG7, CIAO3, WFIKKN2, DNAI2, GPSM3, PHPT1, ISYNA1, SPINK13, JOSD2, ANKRD27, CSF2RB, FOXD2, SH2D6, AP5B1, RHBDF1, PFKFB2, GLOD4, NR1D2, PPP1R14D, GRAMD2B, FYRD1, MROH1, TSC22D3, ZCCHC2, PRUNE2,
MAF, FMN1, VPS26C, MGST2, SNAP23, GPR87, FAM162A, PPP1R12A, FANCI, SERTAD3, TRIM55, PCBP2, FIP1L1, C18orf32, SAMD7, UHRF2, BPHL, ZWILCH, RNF38, CHIC1, BUD13, PLA2G2A, FGF11, NCR1, DDR2,
VAV1, BAG2, KRT16, ZNF429, HEATR5A, PLEKHG5, MARCHF11, ZNF217, CHST3, SEPSECS, TEX46, GEMIN7, NDUFB2, EPS8L3, FOXL2, MEN1, TUT1, EID2, QSOX1, HYLS1, JDP2, PSMD4, CER1, PEX19, CARD11,
POLR2D, ST3GAL4, ANXA2, TMEM67, GULP1, ALG1, PAMR1, DCLK1, CHN2, PEX11B, MPHOSPH10, SP7, STAG1, TSC22D2, SMAP1, ARHGEF40, MCU, ITPRID2, MAPK4, ELOC, GKAP1, MZB1, KLK15, SS18L2, ACSS3,
DSCC1, RBMX, RPS6KA1, WDR81, KRTAP12-4, CDX2, EPHB1, SLC2A9, CSTF3, ARL14EPL, NOTO, HARBI1, ADGRG2, GUCY2D, UBL7, DGKQ, MAP2K2, GPR148, TEX28, SND1, CASTOR3P, TENM3, ZNF578, APLN, EPS15,
SNRPD3, GDAP2, SNX5, MAPK9, S100A10, COX6A1, TRIM11, SPTLC3, ZNF669, SCNN1A, ZDHHC8, SKP2, RALGPS2, TWIST2, KLHL2, RASSF2, CDIN1, CGB2, PFN3, EIF3A, MYRIP, CCDC77, UNC13B, RPGRIP1, MAP2K5,
NUP62CL, PRDM4, DAP, SEMA6D, SLC30A9, TRBV5-4, PRSS51, CNNM2, FRS3, PLIN3, TUNAR, TRAPPC3L, MAP4K5, CIRBP, ADH7, THBS1, LRRC25, TMEM250, MUS81, RBM41, RASEF, SKIC8, CAMK2N1, MAST1, RAD21,
CATSPERE, CCT4, HDAC9, ZNF24, REEP5, HOXB5, FBXO48, SPTBN2, KIF9, GPR21, SLC4A3, IGDCC4, PRRT1B, CENPB, KRT19, COQ9, PET100, OGFOD3, LIMK2, TMX3, PCDHGA8, TRBV6-2, KCNK2, HK2, SCML1,
SEMA3F, GNA12, IFT43, COL1A1, OSBPL6, CCR5, CLK1, LTBP3, SNAP29, PRR20D, SMURF1, LY6G6C, RNF24, BTBD19, SCN1A, CFHR4, TRIM34, STAB2, EIF3K, C2orf92, HCK, MNAT1, MEGF11, ACAD8, HSD17B14,
MAGED1, SLC25A35, ISOC2, PIWIL1, PRKCG, HEATR3, GLT8D1, CDH16, REPS2, ZNF646, ECD, FAM187A, RUFY4, RFX6, LAPTM5, AIFM1, KCNQ5, PITPNC1, PIGF, IL6ST, GNPTG, FBXW2, POM121L2, C19orf67, SORD,
IFNAR1, H2BC5, MAP3K11, IL33, ATP6AP1L, NAPG, LYG2, PM20D2, TRAJ25, PCP4, TGFB1, KYAT1, TET2, NSD3, RBMXL3, SHE, GNGT2, PPIA, MINDY2, RPL12, NME6, CTDSP1, RPS25, ZCCHC13, TMEM18,
FAM25A, ATF4, CCR7, NPBWR2, HPCA, ZFP14, CDK3, NT5C3A, CALCB, ASS1, ZNF624, TMEM215, RFX2, GNLY, SLC27A2, GBF1, TMEM94, LIN52, C1orf122, ZBTB41, RAD52, GLCE, OPRL1, NUDT19, SPINDOC,
SLC30A7, TRAF4, RNF111, TAGLN, PCDH11X, ADAMTS7, CYP2C8, PAQR3, AGFG2, SAP25, MRPL30, RBFOX2, SELENBP1, UBTD2, SLC34A2, GRM1, SIRPG, ZNF385B, NARS2, ZBTB40, NPFFR1, SRPX2, C9orf85, HGF, TMEM131L,
RNASE12, KLHDC7A, C1QTNF1, CCNE2, NAA16, GYG1, VSIG1, ESPL1, SLURP1, C3orf70, RNF187, DRC12, GAST, GRP, RBP1, PTBP3, ATG7, SUPT4H1, ATP5F1C, PPP1R35, CIAO2B, ADAT3, ZSWIM8, TRBV20-1, TBCB,
PIAS3, C10orf67, AKTIP, RASL11B, PLEKHO2, CLEC18A, PYM1, DYNC1LI1, SAA1, TMEM182, HPS3, CLEC17A, VEGFA, FSD2, RNF139, FIRRM, FAM237A, EGFL8, MT1HL1, PRSS3, FGF10, LUZP6, MRPL53, ACTG1, DCAF8,
NR2E1, BHLHE41, RNASE6, CCN2, TG, GDPD2, ZNF444, DLC1, TCP10L, CORO2B, TMEM238, SLFN13, DOP1B, KCNK9, ZNF146, TLN1, RIPK1, CARD10, RTN4RL1, SNRNP27, SH2D7, NAA11, TSNAX-DISC1, ZNF575, UTP4,
ZBED10P, EVX1, EXD1, TNFRSF1A, GGT5, CCDC70, ARL4D, SH3BP5, XRRA1, PPA1, C1GALT1C1, SPATA6L, FBN1, IFI27, RELCH, MED31, NHSL3, SHPRH, ASB14, A1BG, RPE, CHD4, NDUFB1, GFRA3, COL5A3,
PKHD1L1, MRPS18A, SPATA12, MTMR3, SCYL2, S100PBP, MDC1, HMBOX1, DUS4L, CD8B2, GPR173, ANKHD1-EIF4EBP3, SAMD13, MLXIP, ATP1B3, ZNF423, SLC2A2, YRDC, KLHL24, ARHGEF17, NOM1, RANBP9, AFF2, CCL25, ZNF322,
RWDD4, CBLN1, HNRNPM, ACHE, H2AC11, ABCD2, KLHL3, ARHGAP25, CYB5R5, SLC2A4RG, RTN4R, ZKSCAN5, MINDY3, CHRNA7, ENPP2, TBC1D14, TTC17, FOXC2, TYMS, ADRB1, PTPN9, DNASE1L1, DYNC1I2, CBLL2, TSPAN16,
DCUN1D4, PMEPA1, TINF2, SPATA24, HLA-C, AGPS, TM2D1, DIPK1C, GRIK3, RESF1, STEAP2, NOTCH2, INPP5A, TTC12, BCL2, SUSD3, FAM221A, ZNF486, PGAP4, SLC25A43, IRF6, RTN4IP1, CNGA3, TXNL4A, CRYM,
SFTPA2, LRRC52, MAU2, MESD, PLEKHN1, AS3MT, DYNLRB1, ZC3H14, GLOD5, MRPS15, MICOS10, SCAND1, WBP2NL, PDGFB, PGK1, SIX3, CAPN7, AIM2, CCDC86, PRSS22, KBTBD3, RPS11, PEF1, ZNF772, SOAT1,
CDC42BPA, FOXM1, ZNF175, SH3BGRL, KLK4, PRPF40B, TMEM138, FSD1L, MFF, KCNJ8, TMEM98, IL12RB2, ABCB7, KCNH6, GPR101, HOMER2, HDAC4, PERP, ZFP2, CENPX, CDS2, CHAMP1, TMEM139, CELA2A, PXT1,
PP2D1, PCDHB6, WASF1, PGBD3, MED1, ALS2, ZNF266, TIMELESS, TMEM151A, LRTM2, JOSD1, SUSD5, HIC1, OXSM, ZWINT, AQP2, FAM86B1, SLC7A13, MTMR4, NCBP2AS2, BFAR, DPF2, SLC13A3, KIF7, ZNF207,
ZNF408, ERCC4, FUCA2, TRPV1, SOAT2, ZDHHC13, CYP4A11, GXYLT2, SNED1, CALHM2, CALCA, CDKN2B, ITSN2, FOXO4, SLC6A20, HOXD10, CCDC87, ITGAV, TMEM87A, SERPINA12, SORT1, TTLL3, VTA1, CKAP4, PLPP6,
BNIP5, ACOX1, ASRGL1, EPS15L1, PRR5L, ZNF695, PUS1, UBAP1, GATD3, ZNF789, TBX18, ZNF701, G6PC1, FAM222A, TMEM248, KDM7A, AMDHD1, LRRTM4, SULT1B1, APRT, WDTC1, PROP1, SYAP1, FFAR2, FAM182B,
HMGB2, OSTC, BIN2, LHX9, LIPG, YIF1A, APBA1, LRCH1, TLL1, MTHFD2L, LSM14A, PTMA, CCL26, SRSF7, ARID2, ADAM30, GOLT1B, TBATA, CLPS, SUCLG2, TEF, MFNG, PBXIP1, CCL18, EPHX3,
PROK2, ANKRD20A8P, POLR3B, ALG10B, RAD51B, RSPO3, ERICH5, KIF4A, PAGE5, LGI2, TDRD6, TTBK2, CNTN5, KATNA1, ENC1, ZMYND8, GARIN5B, PHLDA1, PRDM10, TRBV9, CPNE4, NFE2L2, ZNF135, UBE2L5, UTY,
HSPB9, IGFBP5, RHOB, PRDM6, RETNLB, NEK1, SOS2, IGSF9, CHRD, TNFAIP8, SYNJ2, SAT2, PSIP1, CDKN2AIP, TP53AIP1, IFIT3, L2HGDH, TRBJ1-1, SPECC1L, MROH7, BAZ2A, CAMK1G, TRBJ2-2, TRAV12-3, SYCE3,
NOMO1, YME1L1, OSTM1, TNFAIP3, MRNIP, LARP6, KCNK5, ZNF620, S100A1, ZNF180, AKR7L, EPN1, SPDEF, TENT5B, LYRM7, VPS37A, ARSA, RNF214, ZFYVE19, NHERF2, RASGEF1C, CASD1, EPS8, AFP, FMOD,
ABCF3, CDK11B, SDR16C5, PRRG2, NMT2, EFHB, NMNAT1, IGHD5-12, CDC40, DENND11, NCF4, MRPS31, RPA2, TDRD1, CDH2, BANK1, RAB11A, CNOT6, PKHD1, MAP3K9, STIL, CPNE1, LRTOMT, YWHAZ, LGALS3BP,
TRAPPC8, SKAP1, GLDN, HSPB2-C11orf52, ATP6V1A, DUXB, FCRL5, C1QTNF2, TRIP13, NDUFA11, GK, LRRC14B, MXI1, DMRT3, GIMAP4, PDCD4, DHX57, NUGGC, COPRS, UBE2Q2P16, TAFA3, MTERF1, CES1, MPP3, FNDC3B,
UBR2, PAG1, QTRT2, SAP18, GADD45G, DRD1, KCTD10, SOX21, OCSTAMP, TSGA10, TMEM208, DPF3, SAR1A, ADAMTSL3, BAG1, HMGB1, SLC36A3, RIPOR2, DEFB116, MNS1, DNASE2, PIKFYVE, STIMATE-MUSTN1, NKAP, TNFRSF21,
TMOD3, CR2, TTC34, SETD5, TMEM44, MYO1H, NDRG4, CEMIP2, RPIA, COPS6, GRIK1, LYPD2, ADGRE5, COA1, DNTT, ZNF318, DOCK9, CUX1, ABCC10, IRF7, FAM163A, TRPA1, PNKD, ZNF100, CTRB2,
NBL1, TMEM200A, ZNF501, SEZ6L2, FBXW9, SDHAF1, RGL1, ALDH3B2, GRB2, VASN, CBX5, CKMT2, SEC14L2, DXO, FANCG, PANX2, CD151, NREP, FOXJ3, ZNF611, EYA3, HDAC5, CAMK1D, OPTC, TLCD3A,
NBPF3, KIF16B, ZNF101, TP73, F9, MEA1, ATP5IF1, PTPN22, SEC16A, APOL1, UBL3, ANAPC7, ZMYND19, SPEG, WRN, PTGFR, PINK1, CNPY3, PCDHA5, SERPINA6, UBN2, ZNF439, P2RY6, CDKN1A, PMM1,
ZNF430, MRTFB, CNTNAP3B, SC5D, EFCAB13, DHX33, POFUT2, PAX6, NEMP2, SNAPIN, RAPGEF4, SRR, PGGT1B, RABGGTB, NAA10, MAP3K7CL, GIMAP1, NDUFA6, NDUFC2, PKIG, LURAP1L, NEK2, STK40, CDC20B, CPA1,
OR2V2, RFC3, MUSK, COL9A1, GRIFIN, TFEB, SMNDC1, ADAMTS3, S100A9, ZBTB7B, HCN2, CDC7, DFFB, EPOR, HNRNPUL2, MAN2B1, ZNF354A, ZNF606, SAPCD1, WLS, FKBP1A, CHRNA9, SNRPB2, RFWD3, FBXL3,
SENP3-EIF4A1, PEAK1, ALG8, NMT1, RASSF5, FOXO6, SLC22A5, ANKRD35, UBE2F, BIRC6, DCX, CPA3, H3-3A, BNIP1, ERBB4, CASS4, ABHD11, KLF5, NHLRC2, DNMBP, XPO6, MAGOH, LRRFIP1, CHST4, VAMP2,
MPZL1, CDK13, SLC10A2, EGLN1, SLC30A6, NSD1, FGL2, DEPDC5, ACVR1B, CCDC174, TMPRSS13, NFKB2, PUS7L, FAM78B, HK3, STXBP3, CRYGD, RNF216, FMO4, TMTC3, EIF2S1, ZSCAN22, RBAK-RBAKDN, GNB1L, PTTG1IP,
CDCA7L, MRPL57, KCNJ15, FBXL12, PLB1, OLR1, MMUT, DRGX, MEIG1, PMVK, POLR2K, THBD, PPP1R10, COPB1, CYCS, COXFA4, TRBV5-1, ATP6V1F, RNF114, ZNF791, USP10, KAZALD1, LENEP, DNAAF5, KRT5,
KIF12, ABCB4, SPINT1, COPZ2, TSPAN12, FGD5, MINAR1, KANSL2, GAS2L1, MLH1, GRPEL2, LRRK2, RNF225, INSIG1, VAC14, DMXL1, DCAF6, TMEM179, CD3E, RCN3, C1GALT1C1L, FANK1, COL28A1, TRPV6, PTPRR,
H1-5, SMCO4, LAMB2, MAPKAPK5, NSMCE4A, ANKFN1, HTR3D, PAICS, ATP7A, NPFF, PLEKHH1, DKKL1, HIF3A, F12, CCHCR1, SLC30A10, C1orf162, PAX7, IGKV6D-41, TPRG1L, SHH, FCN3, TFCP2, PCGF1, STPG2,
SLC9A4, INTS3, AKR1E2, STK31, SSBP2, ZNF681, CSNK2B, PNPLA2, AGBL1, EARS2, FASTKD2, TUBA4B, SLC25A34, MED26, TFB2M, SHOX2, MDH2, MXRA7, ADAM9, SMAGP, LHX3, SECISBP2L, EFNB2, PPM1M, DCUN1D1,
BIVM-ERCC5, OSGEP, BBS1, CA11, CCDC126, MRPS6, C9orf40, LBH, UROC1, IER2, MAL2, HNRNPH2, TIAL1, TRGV4, ATAD2B, TIPE1, ZNF48, CDC23, TAOK1, MPV17L, MCM8, SSB, MEGF6, EDC4, PDE1B,
BMPR1B, PAXIP1, NDUFAF8, E2F2, ADGRG5, SPTY2D1, PCSK9, C1orf216, SCG5, WSCD2, ZC3H7B, VMA12, ZNG1F, IGHV1-24, FAM89B, SYNGR1, GTF2H4, SLC6A9, VPS13C, CCDC146, TMC6, POLR1G, DNAH11, P2RX7, ATP2A2,
TACO1, NOP16, AQP7, CLEC16A, TEX12, CHSY3, ADRA1B, TC2N, MRM2, CNTRL, USP44, MAPK1IP1L, HSF5, ATAD1, ARPC1B, MFSD6L, ROR1, GNA15, ZFP82, CCDC51, GPR149, EDA, USP1, SLX4, SERINC5,
FNIP1, CLUL1, GSG1, PIBF1, RASGEF1B, UFSP2, CSTB, FUNDC1, ZNF619, CHRM3, BCL6B, LGR5, GANAB, REXO1, SPATA9, INF2, TSNARE1, TDRD10, TIGD1, NAA80, ERCC6L, QRICH1, SLC25A44, ZNF233, AVIL,
APTX, ZNF593, EFNA5, SLC29A3, LUZP4, CRYGN, GFY, PDXDC1, A2ML1, ADCY1, FOXD3, CNTN4, IGLV1-40, NPTX1, RPL34, WDR45, SAMSN1, RNF207, PPCS, NAV1, LEKR1, GNG3, TGFB2, TMEM175, IQCJ-SCHIP1,
DDO, PPP4R2, SOX30, FXR1, SHC2, RHAG, AIRIM, PSMA3, TMEM170B, CHI3L1, QKI, NPTN, GPRC5A, GLO1, CEP20, GATA6, ZC3HAV1L, TCIM, PCDHGA1, LSS, RPL23, HMGCR, ACTR5, URM1, ATG4D,
IFFO1, APBB3, FCRLB, MAP7D1, ZNF532, JMJD8, URB2, PVR, ACTA2, HECTD4, SRP54, COL19A1, WDR83, SUSD2, AGAP3, TMPRSS2, PEX6, RPS6KA6, BCAS3, CCDC61, TEPSIN, ISOC1, KRT33B, NDN, MMAA,
MEX3C, LXN, WFDC10A, PRDX4, GJA3, PDZK1, EPO, LTBP4, YAE1, KIF1C, LIN7C, PRCP, MPHOSPH9, PTCD2, STK10, BAP1, HNRNPDL, FAM24B, CEP290, SCAND3, TAF10, MIIP, ACE, BMERB1, IGSF3,
ERMN, DGKD, SACK1G, NDC80, ANKMY2, C14orf39, ASDURF, C1orf94, SYNM, RTL8B, ADAM28, PRRT1, CCER1, LINC02694, PATL1, RAB30, C1orf87, SPRY4, PSMB8, CRBN, FA2H, SELENOF, NAT16, CTDNEP1, TANGO2,
MAPKBP1, SLCO2B1, BARX2, APOE, CYB5D1, MORC1, FBXW4, SLC75A1, DNAJC30, SHMT1, ZNF280A, ZNF627, POPDC3, SRRM5, LDLRAP1, ZNF573, MATN2, RPS4Y1, AUNIP, FBXO45, STN1, TAPBP, NDUFAF2, OMP, DDX4,
NSG2, CREB3, PCDHB9, LHX8, LARP4, BARX1, NPLOC4, GCH1, TCEANC2, ZNF93, UQCC2, ETFA, ZNF683, GPX8, MBTPS2, C19orf44, CDYL2, DELE1, ABCA13, SPRY2, TRIL, ADNP2, MYO10, MED27, BTG4,
ATF5, ACAA2, ITLN2, SYN1, OOSP1, UBA5, RMI2, CCM2L, PSMD5, CHST9, SIRT3, FCMR, TNFRSF1B, RLN2, DDC, IGHM, OR52K1, POP4, ZNF700, NUDT21, SLC25A18, GNAI2, EBPL, WDR73, ZNF684,
DEDD, SRCAP, NUP88, H2AC20, LILRB4, CDKAL1, ALKBH5, ERN2, SNAP47, DNAH10OS, LTK, GPI, SUCO, DIO3, ST13, H2AC14, NMD3, NMUR1, PCTP, MGARP, RUNDC3A, S1PR4, CWH43, TMIGD3, HGH1,
DNAI7, G6PC3, SLC16A8, MTUS1, FBLN7, NEUROD6, CCDC60, RAB8A, TES, LSMEM2, CKS1B, GIPR, ZNF274, CSTA, CALB1, UGT2B10, NBPF11, HEXA, BEX5, SERPINA7, GDF11, BTBD17, CDKL1, CEP63, TBC1D10A,
TEKT3, HNRNPA2B1, RPS21, LYPD4, POM121, CHCHD4, PCDHGA4, EPHB4, RPL13A, ZIC5, CHST14, RPP38, TRAJ5, GPHRB, CYSLTR2, HIVEP3, H1-1, MAP3K13, DUSP12, REDIC1, CYP7A1, WASHC2C, IL4, MAGEE1, ADORA2B,
CBR1, SYTL1, CEACAM20, AKAP10, BRWD3, PTBP2, RPS6KC1, MBLAC1, KRTAP5-3, AK9, ELAVL4, XPO5, WDR31, SMO, ENTREP3, RHOF, ZCCHC24, AKT1, COL22A1, KATNAL2, ADD1, FAM43A, C19orf85, EPB41L2, OLFM3,
DDX49, MRPL4, SKIL, NTRK3, RPL3L, C21orf91, CSE1L, DCUN1D2, NUDT6, ITGBL1, NPL, PBX4, ORMDL1, AGBL4, STXBP5, CREB5, TERT, PIN1, ZNF846, KCND1, ZNF550, PTF1A, EXTL3, ST6GAL2, SCD,
DENND6A, RSPH10B2, CCDC12, MCHR1, PLEKHO1, DENND2D, HES2, GNAT1, CNTN2, CLDN18, RAB37, NUS1, TLE5, TP53INP1, MCTS1, TACC1, SHISA6, CDKN1B, RAB2A, TLK2, ZNF662, SAMD4B, ACSF3, ZBBX, PSMC4,
GNG13, PLD1, NOL7, TMPRSS15, LOC440313, NATD1, RRP36, TBC1D10B, PNLDC1, MRPS30, MAJIN, PPT2, SCD5, DYRK1A, UBE2D2, PGM1, HEATR6, TNIP2, GGPS1, RMC1, LIMCH1, GLRX5, ADGRD2, SPINK2, STC2,
RHBDD1, UBL4A, IL3RA, HNRNPK, EMILIN2, GALNT2, FGF9, TRAV2, RPL37A, CCL1, ZDHHC17, GMFB, SPACA3, GPR85, SSC4D, ERRFI1, SCYGR4, RPAP3, S100A11, COX6B1, TBC1D9, ZBTB33, PAM, BCL11B, PAK2,
PARD6A, BIK, AMPH, TCTA, H3C1, SATL1, FAM229A, ZNF14, MAB21L3, RBMXL2, PAXBP1, ZNF106, PCBP4, DCAF11, SAMD4A, IP6K1, TPD52, ALG2, APC, PCDH15, C14orf132, LPAR1, RUVBL1, FAM168A, FEZF1,
ARMCX1, DDX59, SPRYD7, STX4, TUSC2, ZNF213, IGFL4, PPP2R3B, RFXANK, DEXI, EML2, SPRYD3, UTP11, KLHDC2, ZSWIM9, DEF6, ARIH2, MYT1L, CDK9, SESN2, ENAM, IQUB, GRAMD4, BSPRY, ZFYVE16,
GJA1, INSL4, CSGALNACT1, PDCD11, FAM53B, RDM1, TFAP2E, ABCA2, ADAM33, LCN6, ARFIP1, BLOC1S4, ZMIZ1, MC3R, ESRP1, PARP14, KRT4, CLPSL2, DBI, STPG1, ATP8B2, PTEN, RIMKLA, TSSK2, GSTM2,
CRABP1, SEC24D, PLEKHA4, GAL3ST3, MS4A15, ANKRD23, POU3F3, ST7, KXD1, RFC1, TNFRSF17, TBC1D21, S1PR5, SIRAL1, XPNPEP3, LEF1, PRSS27, PRND, MUC3A, CXCR5, AIFM3, ASL, C16orf96, OCIAD1, ZNF749,
SETBP1, LASP1, SNAPC5, GTF2F2, SLITRK1, LRRC58, EPOP, NCOA1, TONSL, BTN2A1, ZXDC, CCNJ, HTR7, ING1, NDUFB7, PPP2CB, ZNF81, GIMAP2, QRFPR, PRR9, COQ10B, HGS, ZNF827, CCNE1, PLA2G15,
SLC6A5, BICRAL, GOPC, PRDM15, ARHGAP12, ZNF347, TRMT61A, LLGL1, MON2, CPLANE2, TSTD1, KCNK3, CCND3, COPG1, ALAD, TMEM254, TAF7, CHRNA4, PIGA, NUSAP1, LRCH3, KCTD12, DPY19L2, MYOM2, FLCN,
MARCHF10, CPNE2, HAUS7, MAP1LC3B, MPP7, SLA, IGF2R, ACSL5, KRTAP3-2, PER2, ITGB8, UVSSA, USP53, FADS1, PCDHGB3, BBIP1, HDHD5, ZNF780B, MAP3K15, FITM2, PSORS1C1, ELMO3, FADS6, CEBPB, CNTROB,
BABAM2, TSLIG3B, FSBP, TMEM97, OR6Q1, C4orf33, UBE2S, TOPBP1, TENT5D, C14orf119, PLBD1, HERC5, CCDC3, TSR3, TEFM, NDP, MIS18BP1, PWWP2A, TSPOAP1, ZNF41, GDI2, ACTL6A, GLRX3, C4BPA, RPL36,
KIF27, ARIH2OS, ZMYM1, ZNF613, CZIB, RSF1, TMEM9, PPM1L, SGPP1, GABRA6, CYB561A3, PRPF40A, EFR3B, SMCO2, PRPF38B, OTUD1, CDC6, PTS, NUP37, ATP10A, ZNF558, CHMP6, KRT75, PTGR1, HMG20B,
UPF1, RAB6C, EED, ATP6V1E2, ORMDL2, SLC44A3, NCDN, LOC102724560, TXNL1, KANSL1L, TCF7L2, NXPH3, SCAPER, PSAT1, YIPF1, IRX2, ZNF503, ZBTB8A, PLEKHH2, PPP6R3, TMEM273, HIBADH, YPEL3, CYFIP1, WDR35,
ZSCAN12, AVPR2, ZNF569, CP, LSM3, C12orf76, CSRNP1, LAT2, HMGA1, BFSP2, SFXN3, SLC25A33, ELF2, VSNL1, WNT3A, KCNS3, JUNB, PHTF1, BZW2, KNOP1, PCDH18, MRPL15, AOC1, SYP, ERCC6L2,
KAT2A, CNTNAP4, SMIM13, NRBP2, IGSF1, B3GNT2, HIPK2, TUBB4B, ZNF395, LATS2, OPALIN, RSPO2, RPLP1, COMMD3, RBM10, ANTXRL, STAT6, CYP2U1, PIGV, ANXA6, PDE3A, PHC1, SMUG1, CSNK1D, ANKRD65,
GPR33, BMP5, SIAH2, CREBRF, CFAP141, LOC400499, ARL14, NOC3L, TTPA, GHRL, DCAF17, CFAP119, THUMPD2, LRRN2, TTYH2, GAL, ITGAL, ZNF296, ACCSL, CERS5, ATF6B, GRM8, HSF1, ANKRD20A4P, CTNNBIP1,
CCDC167, CHRM1, GLT8D2, CATSPER4, ZMIZ2, DPP7, INO80B, NDRG1, UGT2B7, UCP1, VENTX, FBXO33, PKIA, LPAR3, EMP3, PIGY, C2CD3, CXCL16, LIM2, MKRN3, CLBA1, PHF20, CCNY, SACK1B, PALLD,
GPR27, USP20, ANO8, STK11IP, ZNF316, FAM171B, SYCE1L, PGR, ZNF843, TSPAN13, TMEM240, DIRAS1, BUD23, ZFYVE27, CCNB1, CYFIP2, PRICKLE1, NLRP7, LPCAT1, SRPX, DGKB, GTPBP10, ZNF813, OSBP, GRXCR1,
ZBTB7C, PPFIBP1, STING1, CABP4, ACTL8, CTNND1, MAP4K2, TTC23, PIERCE2, GSDMD, SEPTIN3, FLOT1, LY86, OR9G4, ARPIN, ZNF570, ILDR2, PLEKHM2, TMEM268, MCOLN1, NKIRAS1, ZIM2, PPP6R2, SCN2B, RESP18,
LILRB3, SUPT20H, MTNAP1, RPL19, SLC1A4, GPR180, IDI1, CHST6, ERLEC1, F2R, CCR6, RPL9, TTC39C, FIGNL1, HOOK3, ITFG2, FOXN1, SDK2, SERPINB1, LKAAEAR1, TUT4, GLDC, C5, KRT27, XPOT,
HERC4, TCEANC, ANKIB1, OAF, HIC2, VPS35L, TFAM, ARK2C, MAP7D3, FLNC, ILRUN, TTI2, CNKSR3, ADCY10, EXOSC2, ZNF600, DTNA, ZNF561, CPM, SPMIP6, RPS16, SRRD, TRIM26, TMEM120A, SIGLEC6,
TRIM67, NPBWR1, SH2D4A, SORL1, EP400, AREG, ATP1B1, ARHGEF25, SENP3, UPK1B, NT5C2, NUP153, TBC1D22A, HRH1, ZNF326, APCDD1, FERMT1, UNC93B1, RAB26, HIGD2B, LITAFD, DSEL, CDK17, RXRA, KCNJ2,
AQP8, SLC22A8, ENTREP2, ZBTB37, PRRC2C, ACP7, LGALS8, CFAP97D2, H4C1, TOR1AIP1, MTPAP, SCG3, GNPAT, PURG, NPEPPS, GRN, ZNF264, CCDC78, FAM204A, UCKL1, MT3, ELMOD1, RAD18, DRC9, CCDC102B,
RBM38, TNC, TCHP, IMPA1, FAM50B, CRK, BORCS7, NPC2, TMPRSS12, SELENOV, ASIC1, DSG2, PHLDA2, JPH1, ERGIC1, LY6D, MTRF1, DUSP21, JAKMIP3, SLU7, PARG, MOSMO, XRCC6, PIK3CD, SH3KBP1,
ART1, PMS2, CFB, METTL9, CSRNP2, ZNF672, ICA1L, STK16, EXOC1, BCHE, NME9, RRS1, ANAPC13, GPR150, ELN, PABPC1L, HR, CNOT10, TTLL9, DNAAF8, GRID2IP, TGFBR3, REST, DIRAS3, NCF2,
RASGRP3, HNRNPH1, ARIH1, OGT, GTF3C4, ARSF, RBM17, ASF1B, SLC6A6, OCA2, INSR, CTC1, APCDD1L, ARHGEF28, ADAM22, PABPC1, APOBEC1, LYSMD1, PBRM1, PARP9, OCC1, ARFGEF2, ZNF45, GCHFR, KRT32,
TASOR, NSUN6, SEPTIN11, LRRC55, LDOC1, BCAR3, KNTC1, NEUROD4, COX6C, CAST, ASNSD1, ARHGDIG, PSMG4, RAB15, RABL3, SETD1B, SOX6, PJA2, SFTA2, PCOLCE, ATG14, SHC4, TUBB3, NEK4, SLC31A2,
POMZP3, SLC17A6, UGT2A3, PRAP1, PELI3, ATP5F1B, KIFBP, SMARCC2, ASPN, KLF2, EIF4H, TET1, CXorf38, ZNF814, IFI44L, AP1AR, ILKAP, YARS2, PTH1R, STMN1, HS2ST1, TMCO6, ENPP4, GFI1, GLI3,
ERFE, KLHL30, CALCR, PIK3AP1, VWA3A, DYNC1LI2, HMCN2, PHF20L1, FNDC7, ADAM32, CORO1C, CCSER1, ZFHX2, BSCL2, GBP5, PRSS12, PDE10A, PPM1J, NTAN1, IKBKB, C17orf113, NRAS
